Organism: Homo sapiens
Source: Enrichr library GTEx Aging Signatures 2021
Set type: genes differentially expressed between older and younger samples
Resource: https://gtexportal.org/

Up-regulated or higher (250):
ADGRG5, ADIRF, ADRB3, AGTR2, AJUBA-DT, ANKRD20A17P, ASS1P10, BRINP3, C12orf56, C8orf34, C8orf34-AS1, CACNA2D3-AS1, CARD18, CBY3, CCBE1, CCDC190, CCDC194, CD244, CDHR3, CHMP1B2P, COL28A1, COL9A1, CPLX3, CRABP1, CRHR2,
CRISP2, CSP2, CT62, CXCL10, CXCL11, CYP1A1, CYP4A11, CYP4F29P, CYP4F35P, DBX2, DDX55P1, DNAH8, DNAJB7, DNASE1L3, DPRX, DYNLRB2, EGFR-AS1, ENTPD2, EPHA6, ETS1-AS1, EXOC3L4, EZHIP, FAM138B, FAM153A, FAM216B,
FAM240C, FAM81B, FATE1, FCRL6, FGF23, FLJ38576, FOXO6-AS1, FSHR, GABRR1, GADL1, GATA3-AS1, GATD3, GBX1, GPR174, GRIN2A, GRK1, GRM8, GRXCR2, GSC, GSTM1, GZMH, H4C2, HAPLN1, HBA1, HBM,
HCG20, HCRTR2, HHATL-AS1, HIPK1-AS1, HMSD, HOXB5, IDI2, IFNG-AS1, IL6ST-DT, ITGAD, KC6, KCNE2, KCNIP1, KCNIP1-OT1, KCNK17, KCTD4, KIAA0087, KLRF1, KRT72, LCNL1, LINC00310, LINC00517, LINC00648, LINC00664, LINC00906,
LINC01168, LINC01266, LINC01275, LINC01531, LINC01695, LINC01748, LINC01814, LINC01880, LINC02028, LINC02139, LINC02356, LINC02453, LINC02473, LINC02511, LINC02610, LINC02880, LINC02891, LNCTAM34A, LOC100131939, LOC100286997, LOC100419861, LOC100421508, LOC100506551, LOC101926892, LOC101926964,
LOC101927179, LOC101927588, LOC101928932, LOC101929130, LOC105369203, LOC105370906, LOC105371267, LOC105375166, LOC105375431, LOC105378231, LOC112267859, LOC157273, LOC286178, LOC642484, LOC644135, LOC646588, LOC730668, LPAR4, LRIT2, LRRC14B, LRRC3-DT, LRRC30, LRRC52-AS1, LRRC77P, MAFTRR,
MAGEE2, MARCHF11, MAT1A, MCHR1, METTL14-DT, MIR4432HG, MS4A2, MTHFD2P1, MUC3A, MYADML2, MYO5BP2, NANOGP8, NAV2-AS2, NCR3, NECTIN1-DT, NEURL3, NOX5, NR4A1AS, NUPR2, NUTM2E, NXNL1, OIT3, OPRK1, OR13J1, OVOS2P,
P2RX3, PCDHA2, PF4, PGAM1P5, PLA2G4F, PLCH1, PLEKHG4B, PLGLB1, PNLDC1, PNLIP, PPBP, PRAP1, PRDM12, PRKAR1B-AS2, PROK1, PRPH, PURPL, RANBP3L, REC114, RPL21P35, RPS10P1, RPS16P4, RTL3, RXRG, SACS-AS1,
SCN1A, SCN4B, SCTR, SCUBE3, SEC14L5, SERPINI2, SHBG, SHISA8, SLC2A1-DT, SLC5A4, SLC6A1-AS1, SLCO4C1, SMCR5, SMIM5, SOSTDC1, SRGAP3-AS4, SSTR5-AS1, STUB1-DT, SUPT20HL1, TERLR1, TMC4, TMEM191B, TMPRSS11D, TMSB15A, TNMD,
TNN, TNNI1, TP53AIP1, TPRG1LP1, TPRXL, TRHDE, TRIM50, TSPEAR, TSPEAR-AS1, TUBB8P1, UGT2A3P7, UGT2B4, UPB1, UROC1, VCX3B, VEGFD, VWA3A, WDR11-DT, WDR64, WDR72, WSCD2, XXYLT1-AS2, ZFY-AS1, ZNF603P, ZSCAN4

Down-regulated or lower (250):
RAD9B, NETO1, DCC, ST8SIA2, EPHA1-AS1, CFAP52, RPSAP54, ASPHD1, FPR2, SF3A3P1, SLC7A1, LIPG, THBS1, CA10, MYH4, LAD1, MELTF, IL25, CMTM5, ANKRD2, CCL22, KCNS2, GPR84, MYH1, SERPINF2,
SIGLEC10, LAMA1, CALN1, MOBP, IL1R2, KRT8P10, CLEC5A, CD300E, MUC5AC, TNC, CAMK2N2, C5orf47, FLJ42393, CPA4, SLC24A2, PRR18, SPMIP1, LINC00313, IL24, SACK1D, TRIM72, LANCL3, LIF, SLC11A1, UCP1,
TUBB3, PTPRN, CKAP2L, RSPO1, NKX6-2, COXFA4L3, PITX3, MIR924HG, SEPTIN7P6, ADAM12, LOC401957, SLC38A8, CD177, PDK4, INHBC, LRRC8E, MYOSLID, ADIPOQ, GRM4, CAPN6, CTSE, OLAH, RPL7AP47, SULT1B1, ACTL6B,
LINC02864, CCDC177, SERPINE1, LPCAT3, IL33R, PGC, SH2D5, SMIM45, GBE1, GABRG2, CDH16, TUBA3D, PTPRH, SBF1P2, MMP24, HTR3A, SAA1, PTX3, MT1A, CGA, SOHLH2, DAW1, CCDC169, SDS, LARGE-AS1,
SPRED3, RLIMP1, STXBP5L, SYTL5, EREG, LOC102724159, LUZP2, FCMR, SCG2, TNR, XKR7, TREML2, SYN2, GPR37, UBASH3B, ELF3, RAB15, LRRC38, ETNPPL, XRCC6P2, PCDH20, ACTA1, XIRP1, CD163, FKBP5,
MS4A6E, LOC100288073, LOC653653, IL11, ST13P19, FREM2, ADAM19, PLIN2, TNFRSF11B, LRRC15, LINC01235, NAMPT, ANGPTL4, GRIP1, MYOT, MYBPC2, IPO8P1, TATDN1P1, LINC00880, CRB2, HMOX1, H3-5, POSTN, GAP43, MAG,
NPPA, FPR1, MLNR, NPIPA5, SLC25A48, LIPN, EIF2S3B, ARG2, IGLON5, TREM1, TUBA1C, KCNQ2, WWC1, PRR15L, LINC02015, DRC1, ALOX15B, DNAJA4, PI15, ALKAL2, ANKRD1, ECEL1, USP32P1, RN7SL81P, SPOCK3,
DIRAS2, CCL20, MFSD2A, TUBA3C, GPS2P1, TUBAP2, KAT7P1, NPPB, FLT3, GCKR, CALY, EXO1, CCL7, EIF4A1P4, GAS2L2, KRT7-AS, FHL1, PRG4, CHI3L1, C4orf54, RPL5P18, FOSL1, NEUROD2, LINC01411, ZIC2,
RPL10P7, TUBBP1, RRM2, HOPX, RPS14P1, AREG, CDK5R2, LNCOG, RPL7AP53, MT1JP, CLDN19, HADHBP1, OXCT2, HNRNPKP1, DIP2A-IT1, MUC16, CAP1P2, TNFRSF12A, KRT7, HAMP, CIDEC, NIPAL4, ADM2, MARCO, LOC392787,
RPL23AP8, RRP12, NXPH4, ADGRG7, KRT8P3, RN7SL820P, FN1, MAP1B, TMEM151A, LOC102724050, DRC7, EPGN, HEPACAM, BMAL2, BOLL, PCSK1, NAMPTP1, CHAC1, SERPINA3, SLC6A17, SEL1L2, KRT80, UNC5A, MARCHF4, DKK1

Gene list: GTEx Heart 20-29 vs 30-39
